# E2F3 (E2F transcription factor 3)

Organism: Homo sapiens
Source: ChEA3 tissue library, other lower GI
Content: genes co-expressed with the factor in samples of this tissue

Co-expressed genes (300):
HSD17B12, TIPRL, SKP2, PMAIP1, TOMM20, PPAT, ERO1B, SPRTN, COMMD2, TMX1, SMARCA1, ZNF10, TBPL1, MYNN, ACTRT3, HS2ST1, METTL4, NDC1, CCNC, MAPK1IP1L, FUBP3, SEL1L, SYNJ1, SHCBP1, HMG20A,
ABCE1, ARMC1, RRAGB, CREB5, GPRASP3, OLA1, EPM2AIP1, MOB4, HSPA13, TRUB1, TSPYL5, MAK16, HCFC2, FRS2, ANKRD13C, SELENOT, HLTF, RBPJ, ACTR6, TAF9B, DCAF16, E2F6, TMEM64, RBBP9, FBXO5,
ARL1, CSTF2T, QKI, MTERF3, HYCC1, PLAA, WDR36, ZNF92, CPNE8, NBEAP1, TNPO1, VEZF1, TMEM168, HDAC2, ALG1L13P, ATP11C, RIMOC1, MTMR2, G3BP1, C1D, MMGT1, ELOVL4, CNIH1, LIN9, SKA3,
TMEM200A, DESI2, DNAJC25-GNG10, NAA30, EIF2A, NEMP1, EXOC5, IPO7, CDCA2, BPNT2, FANCB, TMED7, ZFP69B, FANCL, BMI1, INTS13, WDHD1, FASTKD2, AMMECR1, JADE3, PGBD1, YWHAG, IREB2, TMEM33, SNX18,
TWSG1, FKBP14, YWHAQ, C18orf54, DIMT1, FUBP1, RBAK, RBMS1, SEC23IP, OSBPL8, SMARCA5, DIPK2A, CNOT6, YME1L1, VAMP7, SH3BGRL, GOPC, TFAM, GNPDA2, WDFY1, G3BP2, TSLIG3B, SLC22A15, SAMTOR, MANEA,
ADAMTS3, CCNJ, MARCKS, TAF5, MBTPS2, PURB, NECAB1, ARL6, NUDT21, TTK, ARL15, ZBTB33, FAM217B, SRSF1, AZI2, PTPN11, LANCL1, CANX, CACNA2D1, VCPKMT, IMPACT, CAMSAP2, TCERG1, RTKN2, SYNCRIP,
GTF2A1, ARL5B, PRTFDC1, INPP5F, TMX3, XPO4, ZNF770, STT3B, RACGAP1, RFX7, PPP3R1, SMARCAD1, EIF2AK2, RECQL, CENPE, SRSF3, ZNF501, GDI2, CBX1, IFIT5, EIF3E, DPP8, MBLAC2, TMEM237, KIF15,
ARL8B, ASF1A, ACER2, SGPP1, SMIM13, FAM20B, FPGT, PCDHB3, PRKD3, METTL9, ADRB2, ELMOD2, MRPL39, PCDH19, ZFR, MIER1, CDC27, MED20, PHTF2, GTF2H1, RAP2A, FOXN2, RBM7, ETAA1, RB1,
ZBTB26, CLIC4, C5orf15, ATF2, VTA1, FKTN, DTL, NUP54, SSR1, POGLUT3, AKR1E2, ACTL6A, POLR2M, FBXO11, PANX1, BBS10, NXT2, ZXDB, SLC25A32, MAP3K7, NEDD1, LEMD3, ERGIC2, LIG4, RNF38,
EZH2, PIGK, ZNF300, CIP2A, KIF11, GXYLT1, SET, SLC30A9, PAX6, NAP1L5, DPY19L3, RBM27, ZHX1, SCYL2, PLK4, ZNF354C, HELQ, FIGNL1, KIF20B, SAXO6, SENP1, WASF1, SYT15, RP11-598P20.3, GABPA,
TGDS, VMA21, ZMYND11, CMTR2, POLR1B, CUL4B, CEP20, BMPR2, NPM1, UBA6, UBE2D3, GMPS, NOL11, PPP2R2A, WDR26, KPNA3, FGF2, HAUS6, INTS2, SLC25A46, GTF3C4, CDC50A, SLC30A6, MINPP1, UBXN7,
B3GLCT, UBLCP1, TMEM170B, CEP55, NFYA, MTNAP1, SRSF10, HSPA4, STRAP, FEM1B, ZNF711, TRPC1, LYSMD3, POLI, RAB8B, FAM13B, EDEM3, DSCC1, GAS2L3, ANP32E, SLC25A36, PPP4R3B, TMEM87B, ZNF143, TNKS2
